Respiratory Syncytial Virus Infections
Homo sapiens, Comparative Toxicogenomics Database

Identifier: MESH:D018357

Therapeutic target genes (1):
- DNASE1 (deoxyribonuclease 1): PMID 28780505

Marker or mechanism genes (5):
- ICAM1 (intercellular adhesion molecule 1): PMID 17425601
- IFNG (interferon gamma): PMID 21937650
- PDE12 (phosphodiesterase 12): PMID 26055709
- SARM1 (sterile alpha and TIR motif containing 1): PMID 24478430
- TICAM1 (TIR domain containing adaptor molecule 1): PMID 24478430
